# psoriasis 13

Organism: Homo sapiens
Source: Rat Genome Database disease ontology annotations
Evidence codes: IAGP association of genotype and phenotype

A psoriasis that has material basis in variation in the TRAF3IP2 gene on chromosome 6q21.

Genes annotated directly (1):
- TRAF3IP2 (TRAF3 interacting protein 2): susceptibility, IAGP from OMIM

Identifier: DOID:0111287
Synonyms: psoriasis 13, susceptibility to; Psoriasis Susceptibility 13; PSORS13
Parent terms: is a psoriasis
